Organism: Mus musculus
Source: Alliance of Genome Resources disease annotations
Evidence codes: IEA electronic annotation

Associated genes (1):
- Tbcb (tubulin folding cofactor B): implicated via orthology, IEA based on TBCB (Hsa)

Disease: neurodevelopmental disorder with behavioral abnormalities and childhood-onset spastic paraplegia
A hereditary spastic paraplegia characterized by mild global developmental delay apparent from infancy, with mildly delayed walking and speech acquisition, mildly impaired intellectual development, behavioral abnormalities, and age-dependent, slowly progressive spastic paraplegia late in the first decade, resulting in gait abnormalities but not loss of ambulation, that has material basis in homozygous mutation in the TBCB gene on chromosome 19q13.
Identifier: DOID:0070718
Synonyms: NEDBSPG
Parent terms: is a autosomal recessive disease; is a hereditary spastic paraplegia
